# cellular response to mechanical stimulus

Organism: Danio rerio
Source: Gene Ontology annotations
Aspect: biological process
Evidence codes: IBA biological aspect of ancestor; IMP mutant phenotype

Any process that results in a change in state or activity of a cell (in terms of movement, secretion, enzyme production, gene expression, etc.) as a result of a mechanical stimulus.

Genes annotated directly (4):
- eng (endoglin): involved in, IMP (happens during blood vessel morphogenesis) PMID:28530658
- piezo1 (piezo type mechanosensitive ion channel component 1 (Er blood group)): involved in, IBA
- tmc1 (transmembrane channel-like 1): acts upstream of or within, IMP PMID:33490059
- tmc2a (transmembrane channel-like 2a): acts upstream of or within, IMP PMID:33490059

Identifier: GO:0071260
Synonyms: cellular mechanical stimulus response
Parent terms: is a response to mechanical stimulus; is a cellular response to abiotic stimulus; is a cellular response to external stimulus
